# shell part of the anterobasal nucleus

Organism: Mus musculus (genes given as human orthologs)
Source: Harmonizome dataset Allen Brain Atlas Adult Mouse Brain Tissue Gene Expression Profiles
Set type: tissue
Association: gene-tissue associations by differential expression of gene across tissues
Measurement: gene expression by in situ hybridization

High expression (1613):
E2F1, VPS53, ZNF8, TRIML1, TOMM20, NOC2L, CIZ1, RPS7, DCAF12L2, RARS1, PPCDC, TRIM39, WBP4, RBBP9, CAMP, FAM53A, ARL2BP, TMEM219, FAIM2, FAM78A, POLR2C, DDX39B, STAG1, GSTP1, AGPAT5,
THAP2, FBXO8, C10orf88, IFITM3, CEACAM1, CCDC178, CWC15, TNRC6A, EIF3I, N4BP2L1, SET, DDX55, ZDHHC20, MCMDC2, TMEM150B, CSNK1E, PDIA2, ZNF672, UCKL1, TMEM248, CTDSPL2, CD320, NADSYN1, MGARP, DUSP19,
ATG10, P3H4, SCP2D1, CBR1, RPS15, LGALS2, VPS11, FAM219B, PPP1R26, PCDHB14, CIAO3, B4GALT3, GPRASP3, PECR, DAAM1, INSL5, POLR1G, TUBG2, BRD3, TRIP4, TXNDC5, NDN, HACL1, RESP18, DPYD,
IFRD2, DHX57, CSPG5, TPPP3, ASPDH, F3, AMACR, DEPP1, MPG, PRCC, EAF2, VMA22, MYL12B, HNRNPD, EXOSC7, DDX49, PCDHB2, ABCC9, IGF2BP1, ACP2, VPS37C, TMEM59L, JAG1, CMTM8, NATD1,
ABCG2, ANGEL2, CFD, FBXL4, SMC4, RNF138, ANGPT1, PRKG2, ISCA1, VTI1B, RGS3, INTS9, CASTOR1, ZPR1, ISG20, NAB2, EIF3A, CHD4, NLRX1, ZSCAN10, DNAAF11, ACTL7B, SORCS3, TNFRSF17, UNG,
LMAN2L, OXNAD1, NUP58, MARVELD3, TMEM176A, D2HGDH, PLA2G15, TRIM50, PKHD1, OR4B1, BSPRY, DDX31, CDX1, NR3C1, SDHAF2, AVP, GTF2H1, CDK5, VAT1, DCAF17, ENTPD6, IFIT1B, KCNIP1, APPBP2, RHBDD2,
NEO1, CXCL13, HORMAD1, IDO2, CPN1, SLC25A32, EIF3M, FASTKD5, DAPK2, UBE2T, TOR4A, FASLG, ADCYAP1R1, PFKL, RBM17, SETD1A, ERLIN2, PLSCR1, AP4M1, MTTP, CLDN6, PAH, CD8B, KANSL1, FBXO2,
ZNF518A, ARL6, RAX, GBA1, CNOT6L, CCNB1, CORO1C, USE1, PCBD2, MDFI, MIER2, PLPP2, DHRS7C, CLDN22, RPS21, TMEM220, RDH16, ATP1B1, HCK, GGA2, SFTPC, ACTL6B, TMPRSS11D, DPF1, GAST,
BCS1L, HSD3B2, ANAPC5, PDZK1IP1, TDRD3, MANSC1, HYAL1, EPN2, TLR6, ABHD5, TMEM121, BBOX1, NSUN2, RBPMS, SLC26A8, UBXN2A, MATCAP2, ATPAF2, TRIM27, LAIR1, SYAP1, LYRM2, SARDH, BTN1A1, ERP29,
NIPSNAP3A, DCXR, XXYLT1, NFX1, RALGPS2, HMOX2, BIRC5, SLC24A1, ARL8A, VWA1, SLC28A2, GOLGA5, SLC22A24, HACL2, ADAT2, BCAT2, NDUFS3, ADPRH, CCDC93, MATN1, DENND3, ANKRD49, SLC4A1, OR4K1, RIPK3,
AAAS, FBXO32, PAFAH1B2, PAPSS1, IL17RD, CUL4A, NUCB2, KDM8, DRAM1, MFSD6L, BET1, NAPRT, DDRGK1, STON1, ZNF623, SSH3, MRPS5, TMEM179B, DPEP1, PADI6, LSM10, URB1, PRKCSH, C19orf53, TIMM50,
CLN3, SMS, DMTF1, GLOD5, REEP6, RGS7, ANO1, PUS7L, EARS2, PSMB8, CISD2, TNFSF14, TMEM179, DNAI4, ALDH1L2, KCNV2, HTR3B, COX7A2, NUDT1, DNASE2, POLR3E, LYSET, CASP7, USB1, TNK1,
MLANA, SERP1, ITGAL, KDF1, P2RX2, RALGDS, MLC1, STAT5B, AAR2, ESRP1, CCDC181, SCARA5, ZC3H8, GBP4, PAN3, EMP3, FRG1, ZBTB24, PCYOX1, GMDS, SLAMF9, GGT1, TASP1, MYCBP2, TMEM186,
RBBP8, C1orf198, ATG7, LRRC8D, CD3G, TMEM38B, COMMD3-BMI1, TOP3B, RUSC1, TM9SF1, PARD6G, GPR75, CPA1, DCPH1, MED7, PABPC4, PAFAH2, EMCN, CD96, GK2, ATP6V0A4, FANK1, ACTBL2, MARCO, CASP8,
TMEM161B, CD247, IGF2BP3, LMAN1L, ZFP42, ZFYVE1, GNL2, TMEM208, LAMB2, HOOK2, MCM4, LRRC45, CRABP2, RNASE4, SMPD2, REC114, RFC3, SERPIND1, BPIFA2, MTIF2, LRRC40, EGFL7, PSMD4, TCTA, ZCCHC9,
GPR85, SFT2D2, ACSL1, CINP, ARPC1B, MEGF8, MPO, ARF6, LRRC42, IRF1, TAPBPL, POGLUT2, HAUS4, KLK3, FAM162A, SLC47A1, SLC67A2, FZD6, GTF2A2, METTL21A, DRC4, CBX5, RNASE10, LIAS, GDPGP1,
STRIP1, CRP, ALKBH3, MTMR10, LOX, STIM1, CMSS1, FCGR2A, HSD3B1, NUPR1, QRFP, MRPL24, RBP4, MAP10, LIG1, MCPH1, NFIL3, LTB4R, KMT5C, FBXW10, HSF2, RAB27B, BIK, C19orf47, RSU1,
SPARC, DERA, MAJIN, EPPIN-WFDC6, EDARADD, NEK5, MAGED2, CYP2E1, SPINT1, NACC1, CHPT1, UBE2Q2, ENTR1, PTDSS2, MYO1F, ANKRD11, PGR, SOFU1, SLC17A2, RNF170, JAM2, SLC38A7, ARHGDIA, B3GALNT1, MEPCE,
LUC7L, MSX2, SLC5A2, LMCD1, RPAP2, PEBP4, AMHR2, PLEKHF1, ISLR, NXNL1, CYB561D2, GATA6, RPS25, SULT1B1, MASP2, STON2, POLE3, PHOSPHO2, GCNT1, DRC10, CYP1A2, GALNT1, SLC51A, DDI2, MZT2A,
NXF1, HAUS8, TMED4, LRRD1, COMMD10, OR56A4, DUSP26, EVL, RASIP1, TMEM116, SLC6A6, BEGAIN, APLF, IL17B, COL9A2, ZNF354A, OMG, TMA16, QPCT, HLA-DQA1, SPATA6, SLC19A2, LCK, GRAMD1A, PKP1,
SLC16A14, HEMGN, PHC3, CETN3, DNAJC11, RCC1, FZR1, HGFAC, DAP3, FLOT2, NECTIN2, CDCP1, SSR3, SECTM1, MAGEB16, ADRB2, FAM89B, PRMT6, ARHGAP22, SLC16A4, RHPN1, SCP2, HMGCL, ARG1, AFF4,
SBSN, NR1D1, TRMT2A, ARL10, EDN3, RBMX2, SPON2, PUM3, ECSIT, JADE1, LSM2, RNPS1, WNT1, MYPN, MGAT1, ICAM4, KIF18A, NAGA, PTPN23, BAIAP2L2, GPS1, TP53RK, SMIM8, PACRGL, TMEM106A,
PPP4C, PCCA, P3H3, PHKA1, SBNO2, RBPMS2, STK11IP, PHF23, MRPS23, LYPD3, TXNL4A, LIME1, MKLN1, SLAMF7, FNBP4, MAPKAP1, SASS6, COG2, ENOX1, CLDN7, CRIP1, CD5, CMTM7, CSPG4, ENKD1,
CMTM3, DUOXA1, MUC13, CEP41, VAT1L, KCNMB1, PELI2, RAB17, DYRK1B, P4HA2, PRND, G3BP1, SASH3, C1orf35, STMN4, TUBAL3, CFAP68, UBE2A, CYP1B1, BEX3, MEF2B, BUB1, GNB1L, STYXL1, KPRP,
MAGT1, CFAP418, CEBPA, NUP42, BCCIP, HMG20B, THNSL2, NFASC, SMG5, ERP44, SLC16A13, CD79A, MIOX, SLC25A24, ERN1, OAS1, HIRIP3, HLCS, MAPKAPK5, SLC38A11, LGALS9B, FCRL5, RPL18A, HSD17B2, PSAP,
TRIM28, FLT1, FBXO21, BPGM, FEZF1, SLC2A8, NELFE, CYBB, HSD3B7, NAT1, C12orf56, NT5DC2, COL5A2, KLHL20, PLCD1, TRPT1, ESYT3, GUF1, UNC119, VTN, RAPGEF6, CDC73, ETFDH, RAB7B, GNMT,
CLDN4, RETSAT, RPS26, CMC2, POU2AF1, TNIP3, SLC25A12, ELK4, HYCC2, BHLHA15, BCHE, PLA2G2C, FGG, CCS, CDC20, AKR1B10, TXNDC11, LY86, ART4, TMEM209, AOX1, SDCBP2, CELA1, ADISSP, GPR37L1,
NTSR2, GSTA3, NCK2, CYP8B1, IL2RG, LAT, RRH, BPIFA1, PEG10, SERPINA1, CCL19, RASEF, IDNK, KIF11, VIL1, NFATC1, CLBA1, SLC61A1, GRAP2, CMTR1, CCN4, SSC5D, FBXO4, FAM47A, GPR62,
ALOX12B, LZIC, C19orf25, ADI1, RNF180, PLEKHA3, CAV3, EZH1, ADH7, SPATA16, PRR5, PXK, USP1, MYL6B, VILL, LY9, ZNG1A, DDHD1, RCBTB2, HPDL, UFSP1, MRPL12, PSMG3, KCNE4, SNRPB2,
APOC4, GPATCH2, CHD2, SLC26A6, ACHE, AARSD1, IFT27, MRPS11, OXT, ABHD4, SPZ1, CCL2, EPM2AIP1, MNS1, NPFFR2, OLIG1, CAV1, ZNF24, ZSWIM9, UBE2I, G6PC1, CARHSP1, PLD2, MBNL3, FAIM,
YIPF4, FGL1, SREBF2, CHIA, RIOX2, GPX8, BCL2L10, BMP15, CD226, CLPB, PWP1, UGT1A3, MICU2, TMEM144, KIAA0930, GPT, ADGRL2, SPATS2, PLBD1, SNX11, FASTKD4, CTSA, OCSTAMP, MKNK1, REPS1,
SHQ1, CCSER1, TOR1AIP2, NLE1, CENPQ, PIGF, PLEK, RFC4, CLDN10, PLSCR4, RUBCNL, NDUFV3, ALDH18A1, MACROD1, DEGS2, DCBLD1, ZNF263, PLEKHF2, DET1, CFAP410, ANKDD1B, STC1, ACCS, PKD1L1, UBL5,
MTM1, BMPR1B, SLC3A1, TAF4, SPEF1, NCSTN, ZBTB48, ZC2HC1B, TENT5A, NIT2, PDIK1L, CYP3A5, FMNL3, BAIAP2L1, PDZRN4, ZNF627, SESN2, CD209, MED31, ASPHD2, PNPLA2, IL18BP, RFX1, SLC29A3, CCN5,
LOC81691, CDHR2, KMT2B, EP300, MRGPRX2, PARP9, SYCN, ADCYAP1, UBE2F, LAP3, PM20D1, RIN2, NR5A1, ALKBH8, CFAP298, NCF4, CMPK1, PIK3IP1, MMACHC, SSPN, UHRF1, MORN5, TMUB1, TUB, AHCY,
KIN, SKP1, CAPN9, ZNF483, RSPH4A, GTF2F2, ANAPC4, PODXL2, PDE6D, PLA2G4A, TAF9B, LZTS3, NUF2, ADAT1, SLPI, SNX20, VWA2, PRKAR2B, TOE1, SSBP4, BOK, C2, PRKN, CAAP1, APOC2,
RPP21, BAMBI, TMED3, ZSWIM3, DDIT4L, TOMM6, RPP25L, NAA30, PRR12, FMO1, BMX, CPLX4, EIF4A3, SH3YL1, TELO2, TMEM218, CLRN3, RHOJ, CDK20, FABP5, MTARC1, ZBTB11, ZFP36, RNF40, GBP7,
ZNF446, TMEM125, TSLIG3C, CLIC6, MFAP2, NRSN2, IL13RA1, RHEBL1, PRKAG2, ENG, PSMD10, PCSK1, PCSK1N, GTF2H2, RAD51AP1, DAPP1, SYT15, HORMAD2, ACADS, TMEM79, FADS1, NME8, DNAI1, PJA1, PEX3,
LDLR, ZAN, METTL2A, MATN4, SNRPA1, EPB41L5, LMTK3, MACIR, CIDEB, LPO, RWDD2B, MPZL3, GRHL2, RTN4RL1, CA8, NXPH3, CCDC182, ISYNA1, TIMM10B, PITHD1, SFSWAP, TSR3, ITGB1, CYB5D2, FLYWCH1,
GCGR, NTMT1, TMBIM6, KIF12, SMO, OTOL1, MORC1, APOA2, MTMR9, CPT1B, ANXA1, PLA2G4B, TCERG1L, TFAP2C, LLGL2, C8orf33, HNF4A, FBP1, MOB1A, FAM228A, GFM2, ENO4, RPN1, STX2, SDS,
VKORC1, ZDHHC4, NFU1, LMBR1L, CNIH2, GTF2A1L, PRPF3, CLK1, STAMBPL1, ARHGAP36, RIIAD1, ADHFE1, ACOXL, POLA1, HSPG2, SUGP2, FAM217B, CALML4, SERPING1, RIMBP2, ISG15, TAPBP, NANS, JARID2, TES,
USP16, TIMP1, FKBP3, ISL1, SYNGR3, KRCC1, CDK5RAP3, PIK3C2A, MELTF, GJB5, SPECC1L, S100A9, ATP1A2, SLC33A2, RBM4, UCK2, BCL2L14, CCNB3, SLC18A1, SNU13, PPIH, MAEL, KRT25, PRKAB1, CUL7,
ILKAP, HEATR6, PHTF2, ASPN, CRLF2, ANXA13, ZDHHC13, OMA1, AREG, SVBP, FNDC3A, TRAFD1, BFSP2, ATG16L2, CTSS, XPC, FOXJ3, TICRR, TMEM205, SCARB2, ASB9, KRT34, WDR31, C1orf174, WIPF1,
COL9A1, AEBP2, RAB39A, CAV2, AQP7, TRAPPC6B, HDC, MAP3K1, EIF3H, RANBP10, YBX1, ALDH9A1, FGD6, PPP1R9B, EEFSEC, FARS2, MINAR2, PDIA5, RABGEF1, CES4A, IFNAR1, KRT14, C11orf24, SLC15A1, SRPX,
HOXD10, APOOL, SFXN2, SMTN, ESCO2, CDKAL1, GLE1, EGLN2, UGT2B28, SLC35F6, NOC3L, FGL2, ING4, PSMG2, GJA3, CDT1, CHMP4C, PLLP, SLC6A18, DDX27, RTKN2, TRMT11, GLMP, MAPK8IP2, APBB1,
PHF5A, XDH, RPS28, PCBD1, PPP6R2, RNF139, PLEKHG6, RECQL5, TWSG1, AIMP2, PRSS33, KLHL5, RPS13, MRPS18B, INO80, MKI67, SLC22A12, MLF1, CCNB2, WASHC4, MMP9, PLEKHA8, METAP1D, GFI1, LANCL1,
ECE1, ADAMTS18, STAT5A, UQCRQ, DHFR, PIGB, VANGL2, CD5L, MAIP1, CLDN8, CYP11A1, MTHFD2, P2RY12, SLC13A1, TK1, PNCK, SLC2A4, ZG16, EBP, LYZ, TTLL3, CDH3, EYA4, PARM1, RITA1,
GPR156, FCHO2, GIN1, IMPG1, ALG2, SH3TC2, SAXO2, LMBRD1, SOST, RABL2A, CORO1A, STMN3, CKMT2, CD1D, TAP1, SPINT2, GLYR1, AP2S1, RIPPLY3, EMC9, CBX4, DPH6, MORN2, LUM, SEC16A,
SNAI3, THOP1, ACSS3, EXOC6, GPR84, OGFOD3, EXOSC3, GRHL1, CDK5R2, CMTM4, TEX28, DRC3, RIN3, PTS, RRP36, PGLYRP2, PRSS23, DVL1, MTERF4, TIPE1, CARF, ITGAX, NSUN5, OLFML1, DNAJC24,
ACP3, CHAD, LRRC58, RAB27A, CNGA2, ADCY6, SYK, SOX17, CD248, ARHGAP35, TMEM266, H1-2, AXL, VPS13C, PLP2, SRBD1, UPK1B, ERCC6L2, LMO1, MYLK, BAZ2A, REXO2, PLA1A, GPN2, DFFA,
ABHD14B, CFAP36, NR1H3, METTL18, REEP5, CYP26A1, CREB3L1, RIOK2, MAPK6, ABHD16A, DNAAF2, KCNH8, MAP3K20, TRIM68, GTF3A, SDC4, TXNRD2, ERICH6, TOR2A, SARNP, ME2, BTC, TFB1M, RPS24, BPIFB4,
APC, FBXL20, HOXC11, NAA80, TGFB1I1, EXO5, ACVR1C, MOGAT2, MARS1, RAB30, SPMAP2, KLC1, MBL2, DEPDC1B, UCP2, KAZN, RCN3, BID, VWA5A, ZFYVE19, SLC9A8, SLC1A4, SERPINB13, TMEM14C, GFI1B,
RAB13, OTOR, FBLIM1, CRTAP, ORMDL3, SIRT3, HINFP, TRIB3, AADAC, PCF11, PDGFD, RXRB, AUNIP, SQSTM1, NXN, NOTCH3, PDE6A, GDF15, METTL14, PPEF1, PFN4, ANKS3, KAT8, GCLC, TNFRSF12A,
HIP1, HYCC1, SIX1, DNAJB12, PAFAH1B1, ENOX2, USP21, PROKR2, RRP12, C1QTNF2, DLX1, ADGRG6, RETREG1, BMP4, POLR2B, ICOS, PELI3, ZNF598, SCPEP1, CCDC106, DLX3, NEURL3, GPC6, CMKLR2, RNF121,
DENND10, POMC, THAP1, DNAAF5, AGER, SLC23A2, HSPA4L, RIOK1, LETMD1, ARHGDIG, ZXDC, IL36A, COQ8B, RPS19, HAT1, ALOX12, FIBP, MAPK8IP3, EYA2, ACTN2, TM4SF4, BMF, CD74, APOBEC4, TTC14,
DOP1B, AKAP3, PGM2, SRPRA, HERC1, THBS2, TPP1, UBE2V1, SMIM14, LIPG, EIF3B, SLC15A2, USP15, LCMT1, TOR1A, ALDH1L1, KCNC4, POLE, CACNA1D, JMJD8, PLXNB2, FGF8, BRD8, ZNF518B, CTNNAL1,
TNPO3, KBTBD12, PTPN22, PDCD11, PARVG, USP11, FBLN1, KRAS, THBS1, PHPT1, FAM32A, EHD2, TMEM190, GNPAT, SSR2, PAGR1, CDC42EP5, AMPD3, EDN2, ZFAND6, TRDN, RLBP1, RNASEH2A, NDUFAF1, GYS2,
GTF3C5, MANBA, TMEM128, PAK3, FHAD1, NANP, NOP56, BCAN, SYTL1, CHTF18, ZKSCAN5, CANX, SLC7A11, NSMCE1, MMP1, UQCRC1, SHROOM1, GPC3, SLC35E4, TRIM47, RNF213, ANKRD33, ALG14, MMP3, TMEM176B,
ADGRG2, CDC42EP1, TNFRSF11B, NUP37, TAF12, STAT1, ELF3, FAM193A, SDSL, STAT3, C1orf54, POC1A, HOOK3, TIMCC, IL34, TFCP2, ADH1C, GPN3, CCDC22, CARNS1, NHLH2, KISS1R, APOBEC3B, LAMA4, PSKH1,
GPX3, RBM34, SPATA9, COLEC11, QKI, WDR72, ATF3, MRI1, AGRP, SYCP2, DCDC2, ZHX1, PELI1, PPM1G, RSRC1, CRTC3, SNRPD2, SMC5, ZBTB22, ANO9, TMEM101, LRIG3, EPYC, MYG1, KCNMB3,
MLPH, AUP1, GET3, ATP1B2, SH3KBP1, SLC4A11, HES7, KCTD4, SDR42E1, F2, TBX2, TREH, GEMIN4, MEGF6, CENPO, PTGR1, PROC, DEPDC7, COL16A1, MEOX2, SLC5A11, ALKBH5, LENEP, KIRREL2, TMCC3,
MED27, WBP1, CYYR1, MACROH2A2, RASSF1, FOXL1, CCNE2, TAS1R2, GBA2, HAO1, ERLIN1, LZTFL1, B3GNT8, EIF6, RFK, PDE4B, TAF9, IKZF1, RPL5, C1QC, FTCD, EMC6, PRELID3B, MRC1, CIAO1,
ARMC8, TMCO4, SPMIP5, C8orf82, RPUSD1, GTF2E2, XRCC4, FXYD6, EDNRB, OXA1L, CREB3L3, NENF, KTI12, OSGEP, PLCZ1, NUBP2, C16orf46, SFPQ, TBX19, CCRL2, RFC5, WASHC1, CYP39A1, MMRN1, FOXC1,
SYNJ1, NRG4, MYL6, SPP2, L3MBTL1, HEPACAM2, HARS2, GFY, ZNF286A, PDC, PAPOLA, SMG7, DES, IMPA2, MARVELD2, BSX, RNF208, CASKIN2, FLRT1, FOXD4, TMTC1, MFNG, FANCE, MOB3B, JPH2,
BAZ1B, FERMT1, BTG3, TREX1, C5orf46, DNAJC16, SLC44A3, MAP3K11, SHH, CANT1, EPCIP, SIL1, ELOVL3, ARMC2, CRYBG2, MMS19, SERINC5, SPAG1, HAP1, RNF144B, TBL3, LRP5, DUS1L, SLC35A3, DCTPP1,
SNX9, TMLHE, GTF2E1, MRPS12, KASH5, DSE, DHCR7, KLK5, LSM6, CD63, GJB6, DND1, BTD

Low expression (27):
IPO7 PCGF3 KLHL12 PTCHD4 HILPDA TAF1B CREB1 ATP13A3 SGPL1 AASS RAB11FIP5 PYGO1 SLC37A2 CTTN ZFP62 UCP1 RMP64 OSBP GRB14 TRIM23 PDHX USP7 GIGYF1 COIL VAX2
RNASEH2C MICU3
